Brugada Syndrome (disorder)
Homo sapiens, DisGeNET, curated associations

UMLS: C1142166
Class: Disease or Syndrome

Associated genes (24):
- SCN5A (sodium voltage-gated channel alpha subunit 5): score 1.00; CLINGEN, CTD, GENOMICS_ENGLAND; 26 papers
- SCN10A (sodium voltage-gated channel alpha subunit 10): score 0.80; CLINGEN, CTD, ORPHANET; 9 papers
- PKP2 (plakophilin 2): score 0.65; CLINGEN, GENOMICS_ENGLAND, ORPHANET; 10 papers
- CACNA2D1 (calcium voltage-gated channel auxiliary subunit alpha2delta 1): score 0.62; CLINGEN, GENOMICS_ENGLAND, ORPHANET; 6 papers
- KCNE5 (potassium voltage-gated channel subfamily E regulatory subunit 5): score 0.62; CLINGEN, GENOMICS_ENGLAND, ORPHANET; 5 papers
- CACNA1C (calcium voltage-gated channel subunit alpha1 C): score 0.57; CLINGEN, GENOMICS_ENGLAND; 7 papers
- KCND3 (potassium voltage-gated channel subfamily D member 3): score 0.56; CLINGEN, ORPHANET; 5 papers
- SCN1B (sodium voltage-gated channel beta subunit 1): score 0.55; CLINGEN, CTD; 7 papers
- RANGRF (RAN guanine nucleotide release factor): score 0.55; CLINGEN, ORPHANET; 6 papers
- TRPM4 (transient receptor potential cation channel subfamily M member 4): score 0.53; CLINGEN, ORPHANET; 7 papers
- SCN3B (sodium voltage-gated channel beta subunit 3): score 0.53; CLINGEN; 11 papers
- KCNJ8 (potassium inwardly rectifying channel subfamily J member 8): score 0.52; CLINGEN, ORPHANET; 6 papers
- CACNB2 (calcium voltage-gated channel auxiliary subunit beta 2): score 0.51; CLINGEN, GENOMICS_ENGLAND; 7 papers
- SCN2B (sodium voltage-gated channel beta subunit 2): score 0.51; CLINGEN, ORPHANET; 5 papers
- SLMAP (sarcolemma associated protein): score 0.51; CLINGEN, ORPHANET; 4 papers
- KCNE3 (potassium voltage-gated channel subfamily E regulatory subunit 3): score 0.51; CLINGEN, GENOMICS_ENGLAND; 4 papers
- ABCC9 (ATP binding cassette subfamily C member 9): score 0.51; GENOMICS_ENGLAND, ORPHANET; 1 papers
- KCNH2 (potassium voltage-gated channel subfamily H member 2): score 0.45; CLINGEN; 6 papers
- GPD1L (glycerol-3-phosphate dehydrogenase 1 like): score 0.36; CLINGEN; 3 papers
- HEY2 (hes related family bHLH transcription factor with YRPW motif 2): score 0.35; CTD; 1 papers
- HCN4 (hyperpolarization activated cyclic nucleotide gated potassium channel 4): score 0.32; CLINGEN; 4 papers
- AKAP9 (A-kinase anchoring protein 9): score 0.31; ORPHANET; 1 papers
- ANK2 (ankyrin 2): score 0.30; CLINGEN; 4 papers
- CALM2 (calmodulin 2): score 0.30; ORPHANET; 1 papers
